Organism: Homo sapiens
Source: Enrichr library Orphanet Augmented 2021
Set type: genes associated with a disease
Resource: http://www.orphadata.org/

Genes (101):
AIF1, ALOX5AP, AOAH, ARHGAP30, ARHGAP9, BIN2, C1orf162, C3AR1, CCR1, CD244, CD300A, CD300C, CD300LB, CD300LF, CD33, CD53, CD84, CEACAM4, CFP, CLEC12A, CSF3R, CTSS, CYTH4, DOK2, DPEP2,
EVI2A, EVI2B, FCER1G, FCN1, FGR, FPR1, FPR2, GAPT, GMFG, GPR132, GPR65, HAVCR2, HCK, HK3, IGSF6, ITGAM, ITGAX, ITGB2, LAIR1, LAPTM5, LAT2, LCP2, LILRA1, LILRA2, LILRA5,
LILRB2, LRRC25, LST1, LY86, MCEMP1, MEFV, MNDA, MS4A14, MS4A7, MYO1F, NCF1, NCF1B, NCF1C, NCF2, NCF4, NCKAP1L, NFAM1, NLRP3, OSM, PARVG, PIK3CG, PIK3R5, PLEK, PRAM1, PSTPIP1,
PTPRC, RGS18, RNASE2, RNASE6, SASH3, SIGLEC14, SIGLEC5, SIGLEC7, SIGLEC9, SIRPB1, SIRPB2, SIRPD, SLA, SLC11A1, SNX20, SPI1, TAGAP, TASL, TBXAS1, TIPE2, TLR8, TMEM71, TNFRSF1B, TNFSF8, TREM1,
TYROBP

Gene list: Familial cold urticaria ORPHA:47045
